Phenotype: Constipation (part 1 of 2)
Species: Homo sapiens
Database: Human Phenotype Ontology gene annotations
Description: Infrequent or difficult evacuation of feces.
Identifier: HP:0002019
Synonyms: Costiveness; Dyschezia
Parent terms: is a Abdominal symptom
Child terms with annotated genes: Chronic constipation (142); Obstipation (2)

Genes with this phenotype in their diseases (415):
- FGF8: Midline interhemispheric variant of holoprosencephaly (ORPHA:93926, frequent); Lobar holoprosencephaly (ORPHA:93924, frequent); Alobar holoprosencephaly (ORPHA:93925, frequent); 1 more
- IGHMBP2: autosomal recessive distal spinal muscular atrophy 1 (OMIM:604320)
- DHCR7: Smith-Lemli-Opitz syndrome (OMIM:270400)
- OCRL: oculocerebrorenal syndrome (OMIM:309000); Oculocerebrorenal syndrome of Lowe (ORPHA:534, frequent)
- SLC12A1: Bartter disease type 1 (OMIM:601678)
- KDM2B: neurodevelopmental disorder with congenital cardiac defects and variable renal and ocular abnormalities (OMIM:621474, 1/1)
- TBX1: 22q11.2 deletion syndrome (ORPHA:567, frequent)
- FGF13: developmental and epileptic encephalopathy, 90 (OMIM:301058, 1/7)
- PIK3CA: Lynch syndrome (ORPHA:144, very frequent); Segmental progressive overgrowth syndrome with fibroadipose hyperplasia (ORPHA:314662, occasional)
- SMC1A (structural maintenance of chromosomes 1A): Semilobar holoprosencephaly (ORPHA:220386, frequent)
- DLST: Hereditary pheochromocytoma-paraganglioma (ORPHA:29072, occasional)
- CDC73: Parathyroid carcinoma (ORPHA:143, occasional); Hyperparathyroidism-jaw tumor syndrome (ORPHA:99880, occasional)
- VPS37D: Williams syndrome (ORPHA:904, frequent)
- DES (desmin): myofibrillar myopathy 1 (OMIM:601419)
- SNCAIP: late-onset Parkinson disease (OMIM:168600)
- SCNN1B: Liddle syndrome (ORPHA:526, very frequent)
- VPS51: pontocerebellar hypoplasia, type 13 (OMIM:618606, 1/1)
- POU4F1: Non-progressive cerebellar ataxia with intellectual disability (ORPHA:314647, frequent)
- TCF4: Pitt-Hopkins syndrome (OMIM:610954, 6/10); Pitt-Hopkins syndrome (ORPHA:2896, very frequent)
- MT-CO2: MELAS (ORPHA:550, occasional)
- APC2: Sotos syndrome (ORPHA:821, frequent)
- MEFV: Familial Mediterranean fever (ORPHA:342, very frequent)
- GABRA3: Thyrotoxic periodic paralysis (ORPHA:79102, frequent)
- DDOST: DDOST-CDG (ORPHA:300536, very frequent)
- MBD5: 2q23.1 microdeletion syndrome (ORPHA:228402, frequent); intellectual developmental disorder, autosomal dominant 1 (OMIM:156200, 2/2)
- FDXR (ferredoxin reductase): multiple mitochondrial dysfunctions syndrome 9B (OMIM:620887, 1/1)
- NRTN: Hirschsprung disease (ORPHA:388, very frequent)
- MECP2: Rett syndrome (OMIM:312750, 339/455)
- ELN: Williams syndrome (ORPHA:904, frequent); Williams-Beuren syndrome (OMIM:194050, frequent)
- PROP1: Hypothyroidism due to deficient transcription factors involved in pituitary development or function (ORPHA:226307, frequent); Combined pituitary hormone deficiencies, genetic forms (ORPHA:95494, occasional); Non-acquired panhypopituitarism (ORPHA:90695, occasional)
- KDM1A (lysine demethylase 1A): palatal anomalies-widely spaced teeth-facial dysmorphism-developmental delay syndrome (OMIM:616728, 3/3)
- APC (APC regulator of Wnt signaling pathway): Familial adenomatous polyposis (ORPHA:733, frequent)
- PEX16: peroxisome biogenesis disorder 8B (OMIM:614877, 2/4)
- PHIP: PHIP-related behavioral problems-intellectual disability-obesity-dysmorphic features syndrome (ORPHA:589905, occasional)
- TBL2: Williams syndrome (ORPHA:904, frequent)
- ATXN8OS: late-onset Parkinson disease (OMIM:168600)
- CNTNAP2: cortical dysplasia-focal epilepsy syndrome (OMIM:610042, 5/12)
- GBA1: late-onset Parkinson disease (OMIM:168600)
- CHMP1A: pontocerebellar hypoplasia type 8 (OMIM:614961, 1/6)
- MED12: FG syndrome type 1 (ORPHA:93932, occasional); FG syndrome 1 (OMIM:305450, 5/8); blepharophimosis - intellectual disability syndrome, MKB type (OMIM:300895, 2/5); 1 more
- SOX3: Non-acquired panhypopituitarism (ORPHA:90695, occasional); Septo-optic dysplasia spectrum (ORPHA:3157, occasional)
- MITF: Waardenburg-Shah syndrome (ORPHA:897, very frequent)
- SDHC: Hereditary pheochromocytoma-paraganglioma (ORPHA:29072, occasional); Gastrointestinal stromal tumor (ORPHA:44890, frequent); gastrointestinal stromal tumor (OMIM:606764)
- SCN2A: Alternating hemiplegia of childhood (ORPHA:2131, frequent)
- CISD2 (CDGSH iron sulfur domain 2): Wolfram syndrome (ORPHA:3463, occasional)
- CLIP2: Williams syndrome (ORPHA:904, frequent)
- EXT2: seizures-scoliosis-macrocephaly syndrome (OMIM:616682); Seizures-scoliosis-macrocephaly syndrome (ORPHA:466926, frequent)
- DPF2: Coffin-Siris syndrome 7 (OMIM:618027, 6/8)
- KMT2A: Wiedemann-Steiner syndrome (OMIM:605130, 6/11)
- DLL1: Midline interhemispheric variant of holoprosencephaly (ORPHA:93926, frequent); Lobar holoprosencephaly (ORPHA:93924, frequent); Alobar holoprosencephaly (ORPHA:93925, frequent); 1 more
- TCF20: developmental delay with variable intellectual impairment and behavioral abnormalities (OMIM:618430)
- SREBF1: Hirschsprung disease (ORPHA:388, very frequent)
- HLA-DRB1: Narcolepsy type 1 (ORPHA:2073, frequent)
- RAI1: Smith-Magenis syndrome (ORPHA:819, frequent); Smith-Magenis syndrome (OMIM:182290, frequent)
- COL7A1: recessive dystrophic epidermolysis bullosa (OMIM:226600); Autosomal recessive generalized dystrophic epidermolysis bullosa, intermediate form (ORPHA:89842, frequent)
- DDC: Aromatic L-amino acid decarboxylase deficiency (ORPHA:35708, occasional); aromatic L-amino acid decarboxylase deficiency (OMIM:608643, 5/11)
- LMNB1: Adult-onset autosomal dominant leukodystrophy (ORPHA:99027, occasional)
- RMRP: cartilage-hair hypoplasia (OMIM:250250, 5/108)
- MAPT: late-onset Parkinson disease (OMIM:168600)
- CDKN1B (cyclin dependent kinase inhibitor 1B): Multiple endocrine neoplasia type 1 (ORPHA:652, occasional)
- PPOX: variegate porphyria (OMIM:176200); Variegate porphyria (ORPHA:79473, frequent)
- MED25: congenital cataract-microcephaly-nevus flammeus simplex-severe intellectual disability syndrome (OMIM:616449, 2/5); Basel-Vanagaite-Smirin-Yosef syndrome (ORPHA:464738, occasional)
- ATN1: congenital hypotonia, epilepsy, developmental delay, and digital anomalies (OMIM:618494, 2/8)
- JMJD1C: 22q11.2 deletion syndrome (ORPHA:567, frequent)
- HOXA13: hand-foot-genital syndrome (OMIM:140000, 1/1)
- SEMA3C: Hirschsprung disease (ORPHA:388, very frequent)
- DYRK1A: DYRK1A-related intellectual disability syndrome due to 21q22.13q22.2 microdeletion (ORPHA:268261, frequent)
- MEN1: Multiple endocrine neoplasia type 1 (ORPHA:652, occasional)
- SYNJ1: Young-onset Parkinson disease (ORPHA:2828, occasional)
- SLC6A3: Infantile dystonia-parkinsonism (ORPHA:238455, frequent); classic dopamine transporter deficiency syndrome (OMIM:613135)
- RET: Hirschsprung disease (ORPHA:388, very frequent); Sporadic pheochromocytoma/secreting paraganglioma (ORPHA:276621, occasional); Hereditary pheochromocytoma-paraganglioma (ORPHA:29072, occasional); 2 more
- SLC2A1: Alternating hemiplegia of childhood (ORPHA:2131, frequent)
- MALT1: MALT lymphoma (ORPHA:52417, frequent)
- EDNRB: Hirschsprung disease (ORPHA:388, very frequent); Waardenburg-Shah syndrome (ORPHA:897, very frequent)
- TTR: amyloidosis, hereditary systemic 1 (OMIM:105210, 2/4); ATTRV30M amyloidosis (ORPHA:85447, frequent)
- MRPS34: combined oxidative phosphorylation deficiency 32 (OMIM:617664, 3/6)
- RRM2B: Autosomal dominant progressive external ophthalmoplegia (ORPHA:254892, occasional)
- HIRA: 22q11.2 deletion syndrome (ORPHA:567, frequent)
- MT-TH: MELAS (ORPHA:550, occasional)
- ATP1A3: Alternating hemiplegia of childhood (ORPHA:2131, frequent)
- CUBN: Imerslund-Gräsbeck syndrome (ORPHA:35858, occasional)
- PLCH1: Alobar holoprosencephaly (ORPHA:93925, frequent)
- MT-TS1: MELAS (ORPHA:550, occasional)
- PCCB: propionic acidemia (OMIM:606054); Propionic acidemia (ORPHA:35, very frequent)
- PROKR2: Septo-optic dysplasia spectrum (ORPHA:3157, occasional)
- SPART: Autosomal recessive spastic paraplegia type 20 (ORPHA:101000, frequent)
- CSNK2A1 (casein kinase 2 alpha 1): Okur-Chung neurodevelopmental syndrome (OMIM:617062, 3/5)
- SLC12A3: Gitelman syndrome (ORPHA:358, very rare); Gitelman syndrome (OMIM:263800)
- MT-ND5 (mitochondrially encoded NADH dehydrogenase 5): MELAS (ORPHA:550, occasional)
- SALL1: Townes-Brocks syndrome (ORPHA:857, frequent)
- KDM6B: neurodevelopmental disorder with coarse facies and mild distal skeletal abnormalities (OMIM:618505, 10/50)
- DUOX2: Genetic transient congenital hypothyroidism (ORPHA:226316, occasional); Familial thyroid dyshormonogenesis (ORPHA:95716, frequent)
- PARK7: Young-onset Parkinson disease (ORPHA:2828, occasional)
- BRCA1: Primary peritoneal carcinoma (ORPHA:168829, very frequent)
- EIF4A2: neurodevelopmental disorder with hypotonia and speech delay, with or without seizures (OMIM:620455, 4/4)
- ATP1A2 (ATPase Na+/K+ transporting subunit alpha 2): Alternating hemiplegia of childhood (ORPHA:2131, frequent)
- MAGEL2: Schaaf-Yang syndrome (OMIM:615547)
- PIGV: hyperphosphatasia with impaired intellectual development syndrome 1 (OMIM:239300, 2/5)
- NNT (nicotinamide nucleotide transhydrogenase): Familial glucocorticoid deficiency (ORPHA:361, frequent)
- ABCD1: Hirschsprung disease (ORPHA:388, very frequent)
- STAT3 (signal transducer and activator of transcription 3): hyper-IgE recurrent infection syndrome 1, autosomal dominant (OMIM:147060, 10/70)
- NF1: Hereditary pheochromocytoma-paraganglioma (ORPHA:29072, occasional)
- SOX10: Waardenburg-Shah syndrome (ORPHA:897, very frequent); Peripheral demyelinating neuropathy-central dysmyelinating leukodystrophy-Waardenburg syndrome-Hirschsprung disease (ORPHA:163746, very frequent)
- DUOXA2: Familial thyroid dyshormonogenesis (ORPHA:95716, frequent)
- SLC25A4: Autosomal dominant progressive external ophthalmoplegia (ORPHA:254892, occasional)
- ATXN3: late-onset Parkinson disease (OMIM:168600)
- SDHD: Sporadic pheochromocytoma/secreting paraganglioma (ORPHA:276621, occasional); Hereditary pheochromocytoma-paraganglioma (ORPHA:29072, occasional)
- RNU4-2: neurodevelopmental disorder with hypotonia, brain anomalies, distinctive facies, and absent language (OMIM:620851, 35/55)
- OTX2 (orthodenticle homeobox 2): Combined pituitary hormone deficiencies, genetic forms (ORPHA:95494, occasional); Septo-optic dysplasia spectrum (ORPHA:3157, occasional)
- POLE: Familial colorectal cancer Type X (ORPHA:440437, very frequent)
- AMN (amnion associated transmembrane protein): Imerslund-Gräsbeck syndrome (ORPHA:35858, occasional)
- NPAT: Familial colorectal cancer Type X (ORPHA:440437, very frequent)
- ZSWIM6: neurodevelopmental disorder with movement abnormalities, abnormal gait, and autistic features (OMIM:617865)
- GRB10: Silver-Russell syndrome due to maternal uniparental disomy of chromosome 7 (ORPHA:96182, occasional)
- ACTG2: visceral myopathy 1 (OMIM:155310)
- HIVEP2: intellectual developmental disorder, autosomal dominant 43 (OMIM:616977, 1/6)
- GTF2IRD2: Williams syndrome (ORPHA:904, frequent)
- CDKN2B: Multiple endocrine neoplasia type 1 (ORPHA:652, occasional)
- STAG2: Alobar holoprosencephaly (ORPHA:93925, frequent); Semilobar holoprosencephaly (ORPHA:220386, frequent)
- PDPN: 1p36 deletion syndrome (ORPHA:1606, frequent)
- OCA2: Angelman syndrome due to maternal 15q11q13 deletion (ORPHA:98794, frequent)
- RAB32: Parkinson disease 26, autosomal dominant, susceptibility to (OMIM:620923, 3/3)
- GTF3C3: neurodevelopmental disorder with dysmorphic facies, brain anomalies, and seizures (OMIM:621201, 1/1)
- MDH2: Hereditary pheochromocytoma-paraganglioma (ORPHA:29072, occasional); developmental and epileptic encephalopathy, 51 (OMIM:617339, 2/3)
- TWNK: Autosomal dominant progressive external ophthalmoplegia (ORPHA:254892, occasional)
- SCNN1G: Liddle syndrome (ORPHA:526, very frequent)
- PRNP: fatal familial insomnia (OMIM:600072); Fatal familial insomnia (ORPHA:466, occasional)
- SIN3A: chromosome 15q24 deletion syndrome (OMIM:613406, 1/11)
- MT-TW: MELAS (ORPHA:550, occasional)
- NCF1: Williams syndrome (ORPHA:904, frequent)
- MOG: Narcolepsy type 1 (ORPHA:2073, frequent)
- CNBP: Proximal myotonic myopathy (ORPHA:606, frequent)
- SLC5A5: thyroid dyshormonogenesis 1 (OMIM:274400); Familial thyroid dyshormonogenesis (ORPHA:95716, frequent)
- KCNJ18: Thyrotoxic periodic paralysis (ORPHA:79102, frequent)
- HEXB: Sandhoff disease, juvenile form (ORPHA:309162, occasional)
- KRAS (KRas proto-oncogene, GTPase): cardiofaciocutaneous syndrome 1 (OMIM:115150); Lynch syndrome (ORPHA:144, very frequent)
- CLCNKB: Gitelman syndrome (ORPHA:358, very rare)
- WARS2: Infantile dystonia-parkinsonism (ORPHA:238455, frequent)
- WSB2: Luo-Agrawal neurodevelopmental syndrome (OMIM:621552, 1/5)
- MSH2: Lynch syndrome (ORPHA:144, very frequent)
- FH: Hereditary pheochromocytoma-paraganglioma (ORPHA:29072, occasional)
- EPCAM: Lynch syndrome (ORPHA:144, very frequent)
- DNAJC6: Young-onset Parkinson disease (ORPHA:2828, occasional)
- HPSE2: Urofacial syndrome (ORPHA:2704, frequent); urofacial syndrome type 1 (OMIM:236730)
- CDON: Midline interhemispheric variant of holoprosencephaly (ORPHA:93926, frequent); Lobar holoprosencephaly (ORPHA:93924, frequent); Alobar holoprosencephaly (ORPHA:93925, frequent); 1 more
- FOXP1: MALT lymphoma (ORPHA:52417, frequent); FOXP1 Syndrome (ORPHA:391372, frequent)
- PINK1: Young-onset Parkinson disease (ORPHA:2828, occasional)
- HMBS: acute intermittent porphyria (autosomal dominant) (OMIM:176000); Acute intermittent porphyria (ORPHA:79276, frequent)
- FOXG1: FOXG1 disorder (OMIM:613454)
- MLXIPL: Williams-Beuren syndrome (OMIM:194050, frequent)
- NFIX: 19p13.3 microduplication syndrome (ORPHA:447980, occasional)
- SOX2: Septo-optic dysplasia spectrum (ORPHA:3157, occasional)
- SCN11A: Paroxysmal extreme pain disorder (ORPHA:46348, frequent); hereditary sensory and autonomic neuropathy type 7 (OMIM:615548)
- KMT2B: intellectual developmental disorder, autosomal dominant 68 (OMIM:619934, 1/1)
- DISP1 (dispatched RND transporter family member 1): Midline interhemispheric variant of holoprosencephaly (ORPHA:93926, frequent); Lobar holoprosencephaly (ORPHA:93924, frequent); Alobar holoprosencephaly (ORPHA:93925, frequent); 1 more
- FBXW7: developmental delay, hypotonia, and impaired language (OMIM:620012, 16/35)
- GALNT2: congenital disorder of glycosylation, type iit (OMIM:618885)
- POLG2: progressive external ophthalmoplegia with mitochondrial DNA deletions, autosomal dominant 4 (OMIM:610131, occasional); Autosomal dominant progressive external ophthalmoplegia (ORPHA:254892, occasional)
- ALPL: infantile hypophosphatasia (OMIM:241500)
- UBE3B: oculocerebrofacial syndrome, Kaufman type (OMIM:244450, 2/4)
- GAS1: Midline interhemispheric variant of holoprosencephaly (ORPHA:93926, frequent); Lobar holoprosencephaly (ORPHA:93924, frequent); Alobar holoprosencephaly (ORPHA:93925, frequent); 1 more
- DHPS: neurodevelopmental disorder with seizures and speech and walking impairment (OMIM:618480, 2/5)
- NSD1: Sotos syndrome (ORPHA:821, frequent)
- ATXN2: late-onset Parkinson disease (OMIM:168600)
- TG: Familial thyroid dyshormonogenesis (ORPHA:95716, frequent)
- GTF2I: Williams syndrome (ORPHA:904, frequent)
- LHX3 (LIM homeobox 3): Hypothyroidism due to deficient transcription factors involved in pituitary development or function (ORPHA:226307, frequent)
- POLD1: Familial colorectal cancer Type X (ORPHA:440437, very frequent)
- POR: Congenital adrenal hyperplasia due to cytochrome P450 oxidoreductase deficiency (ORPHA:95699, very rare)
- SCN10A: Paroxysmal extreme pain disorder (ORPHA:46348, frequent)
- WAC: Facial dysmorphism-developmental delay-behavioral abnormalities syndrome due to 10p11.21p12.31 microdeletion (ORPHA:284169, frequent); DeSanto-Shinawi syndrome due to WAC point mutation (OMIM:616708, 5/6); Facial dysmorphism-developmental delay-behavioral abnormalities syndrome due to WAC point mutation (ORPHA:466950, frequent)
- VHL: Sporadic pheochromocytoma/secreting paraganglioma (ORPHA:276621, occasional); Hereditary pheochromocytoma-paraganglioma (ORPHA:29072, occasional)
- TGIF1: Midline interhemispheric variant of holoprosencephaly (ORPHA:93926, frequent); Lobar holoprosencephaly (ORPHA:93924, frequent); Alobar holoprosencephaly (ORPHA:93925, frequent); 1 more
- SHQ1: neurodevelopmental disorder with dystonia and seizures (OMIM:619922, 2/2)
- SMPD1: Niemann-Pick disease type A (OMIM:257200); Infantile neurovisceral acid sphingomyelinase deficiency (ORPHA:77292, occasional)
- HTRA2: Young-onset Parkinson disease (ORPHA:2828, occasional)
- TBP: late-onset Parkinson disease (OMIM:168600)
- FLNA: FG Syndrome 2 (OMIM:300321)
- CHD8: intellectual developmental disorder with autism and macrocephaly (OMIM:615032, 12/28)
- NALCN: Congenital limbs-face contractures-hypotonia-developmental delay syndrome (ORPHA:562528, occasional); congenital contractures of the limbs and face, hypotonia, and developmental delay (OMIM:616266, 5/6); hypotonia, infantile, with psychomotor retardation and characteristic facies 1 (OMIM:615419)
- PMS2: Lynch syndrome (ORPHA:144, very frequent)
- ZMYM3: intellectual developmental disorder, X-linked 112 (OMIM:301111, 2/2)
- CRIPTO: Midline interhemispheric variant of holoprosencephaly (ORPHA:93926, frequent); Lobar holoprosencephaly (ORPHA:93924, frequent); Alobar holoprosencephaly (ORPHA:93925, frequent); 1 more
- POGZ: intellectual disability-microcephaly-strabismus-behavioral abnormalities syndrome (OMIM:616364, 13/42)
- STAR: Familial glucocorticoid deficiency (ORPHA:361, frequent)
- WFS1: Wolfram syndrome (ORPHA:3463, occasional)
- RNU5B-1: neurodevelopmental disorder with seizures and joint laxity (OMIM:621302, 5/14)
- ZFX: intellectual developmental disorder, X-linked, syndromic 37 (OMIM:301118, 4/16)
- CREBBP: Rubinstein-Taybi syndrome due to 16p13.3 microdeletion (ORPHA:353281, frequent); Rubinstein-Taybi syndrome due to CREBBP mutations (OMIM:180849); Rubinstein-Taybi syndrome due to CREBBP mutations (ORPHA:353277, frequent)
- NODAL: Midline interhemispheric variant of holoprosencephaly (ORPHA:93926, frequent); Lobar holoprosencephaly (ORPHA:93924, frequent); Alobar holoprosencephaly (ORPHA:93925, frequent); 1 more
- RNU2-2 (RNA, U2 small nuclear 2): developmental and epileptic encephalopathy 119 (OMIM:621304, 2/8)
- STX1A: Williams syndrome (ORPHA:904, frequent)
- CASR: neonatal severe primary hyperparathyroidism (OMIM:239200)
- KIT: Gastrointestinal stromal tumor (ORPHA:44890, frequent); gastrointestinal stromal tumor (OMIM:606764)
- MT-TL2: Alternating hemiplegia of childhood (ORPHA:2131, frequent)
- GP1BB: 22q11.2 deletion syndrome (ORPHA:567, frequent)
- EDA: X-linked hypohidrotic ectodermal dysplasia (OMIM:305100, 1/1)
- GJC2: hereditary spastic paraplegia 44 (OMIM:613206, 1/3)
- TGFBR2: Lynch syndrome (ORPHA:144, very frequent)
- RREB1: 22q11.2 deletion syndrome (ORPHA:567, frequent)
- FKBP6: Williams syndrome (ORPHA:904, frequent)
- RFC2: Williams syndrome (ORPHA:904, frequent)
- COQ2: Multiple system atrophy, parkinsonian type (ORPHA:98933, frequent); Multiple system atrophy, cerebellar type (ORPHA:227510, frequent)
- UBE4B: 1p36 deletion syndrome (ORPHA:1606, frequent)
- DDHD2: hereditary spastic paraplegia 54 (OMIM:615033, 7/12)
- STAT6: Solitary fibrous tumor (ORPHA:2126, very rare)
- TH: Autosomal recessive dopa-responsive dystonia (ORPHA:101150, frequent)
- NRXN1: Pitt-Hopkins-like syndrome 2 (OMIM:614325)
- KCNJ1: Bartter disease type 2 (OMIM:241200)
- IGH: MALT lymphoma (ORPHA:52417, frequent)
- EPG5: neurodevelopmental disorder with parkinsonism or other movement abnormalities (OMIM:621506, 4/7)
